Autosomal dominant omodysplasia
Homo sapiens, Orphanet rare diseases and associated genes

Identifier: ORPHA:93328
Parent terms: is a Omodysplasia

Associated genes (1):
- FZD2 (frizzled class receptor 2): disease-causing germline mutation(s), PMID:25759469
